# Flemming body

Organism: Danio rerio
Source: Gene Ontology annotations
Aspect: cellular component
Evidence codes: IEA electronic annotation

A cell part that is the central region of the midbody characterized by a gap in alpha-tubulin staining. It is a dense structure of antiparallel microtubules from the central spindle in the middle of the intercellular bridge.

Genes annotated directly: located in, IEA (5):
- ankrd45 (ankyrin repeat domain 45)
- exoc1 (exocyst complex component 1)
- pdcd6ip (programmed cell death 6 interacting protein)
- kif23 (kinesin family member 23)
- cep55l (centrosomal protein 55 like)

Identifier: GO:0090543
Parent terms: is a cellular anatomical structure; part of midbody
